Organism: Homo sapiens
Source: Enrichr library GTEx Tissues V8 2023
Set type: genes expressed above or below average in a tissue or tissue sample
Resource: https://gtexportal.org/home/

Up-regulated or higher (100):
- ACTR3B (actin related protein 3B)
- AKAP5 (A-kinase anchoring protein 5)
- ANKRD34B (ankyrin repeat domain 34B)
- ANKRD63 (ankyrin repeat domain 63)
- ARPP21 (cAMP regulated phosphoprotein 21)
- C1QTNF4 (C1q and TNF related 4)
- C4orf50 (chromosome 4 open reading frame 50)
- CACNA1E (calcium voltage-gated channel subunit alpha1 E)
- CACNG4 (calcium voltage-gated channel auxiliary subunit gamma 4)
- CAMKV (CaM kinase like vesicle associated)
- CNMD (chondromodulin)
- COCH (cochlin)
- CPNE5 (copine 5)
- CRYM (crystallin mu)
- CTXN1 (cortexin 1)
- CYP46A1 (cytochrome P450 family 46 subfamily A member 1)
- DACH2 (dachshund family transcription factor 2)
- DACT2 (dishevelled binding antagonist of beta catenin 2)
- DLL3 (delta like canonical Notch ligand 3)
- DLX6 (distal-less homeobox 6)
- DRD1 (dopamine receptor D1)
- DRD3 (dopamine receptor D3)
- DTNBP1 (dystrobrevin binding protein 1)
- EFNB3 (ephrin B3)
- GABRA4 (gamma-aminobutyric acid type A receptor subunit alpha4)
- GABRA5 (gamma-aminobutyric acid type A receptor subunit alpha5)
- GAD2 (glutamate decarboxylase 2)
- GNAL (G protein subunit alpha L)
- GNG7 (G protein subunit gamma 7)
- GPC5 (glypican 5)
- GPR101 (G protein-coupled receptor 101)
- GPR149 (G protein-coupled receptor 149)
- GPR27 (G protein-coupled receptor 27)
- GPR52 (G protein-coupled receptor 52)
- GPR6 (G protein-coupled receptor 6)
- HS6ST2 (heparan sulfate 6-O-sulfotransferase 2)
- HSPBP1 (HSPA (Hsp70) binding protein 1)
- HTR1D (5-hydroxytryptamine receptor 1D)
- HTR2C (5-hydroxytryptamine receptor 2C)
- HTR6 (5-hydroxytryptamine receptor 6)
- ICAM5 (intercellular adhesion molecule 5)
- IDNK (IDNK gluconokinase)
- IMPG1 (interphotoreceptor matrix proteoglycan 1)
- JAKMIP1 (janus kinase and microtubule interacting protein 1)
- KCNA4 (potassium voltage-gated channel subfamily A member 4)
- KCNH4 (potassium voltage-gated channel subfamily H member 4)
- KCNIP1 (potassium voltage-gated channel interacting protein 1)
- KCNK4 (potassium two pore domain channel subfamily K member 4)
- KCTD4 (potassium channel tetramerization domain containing 4)
- KIRREL3 (kirre like nephrin family adhesion molecule 3)
- KLF16 (KLF transcription factor 16)
- LAMP5 (lysosome associated membrane protein 5)
- LINGO3 (leucine rich repeat and Ig domain containing 3)
- LRRC7 (leucine rich repeat containing 7)
- LRRTM1 (leucine rich repeat transmembrane neuronal 1)
- LYPD1 (LY6/PLAUR domain containing 1)
- MINDY4B (MINDY family member 4B)
- NAT16 (N-acetyltransferase 16 (putative))
- NCDN (neurochondrin)
- NECAB2 (N-terminal EF-hand calcium binding protein 2)
- NTSR2 (neurotensin receptor 2)
- OPRK1 (opioid receptor kappa 1)
- OTOF (otoferlin)
- PCDH11X (protocadherin 11 X-linked)
- PCP4 (Purkinje cell protein 4)
- PCP4L1 (Purkinje cell protein 4 like 1)
- PDYN (prodynorphin)
- PENK (proenkephalin)
- PIANP (PILR alpha associated neural protein)
- PLPPR1 (phospholipid phosphatase related 1)
- PLPPR3 (phospholipid phosphatase related 3)
- POU3F4 (POU class 3 homeobox 4)
- PPP1R1B (protein phosphatase 1 regulatory inhibitor subunit 1B)
- PRKCG (protein kinase C gamma)
- PRMT8 (protein arginine methyltransferase 8)
- PRR7 (proline rich 7, synaptic)
- PSD (pleckstrin and Sec7 domain containing)
- PTPN5 (protein tyrosine phosphatase non-receptor type 5)
- RAB40B (RAB40B, member RAS oncogene family)
- RESP18 (regulated endocrine specific protein 18)
- RGS20 (regulator of G protein signaling 20)
- RGS8 (regulator of G protein signaling 8)
- RPRML (reprimo like)
- SEZ6 (seizure related 6 homolog)
- SH2D5 (SH2 domain containing 5)
- SHISA7 (shisa family member 7)
- SIX3 (SIX homeobox 3)
- SLC32A1 (solute carrier family 32 member 1)
- SLC9A7 (solute carrier family 9 member A7)
- SORCS3 (sortilin related VPS10 domain containing receptor 3)
- SOWAHA (sosondowah ankyrin repeat domain family member A)
- SP9 (Sp9 transcription factor)
- SPEF1 (sperm flagellar and cilia associated 1)
- SV2C (synaptic vesicle glycoprotein 2C)
- SYNDIG1L (synapse differentiation inducing 1 like)
- SYNPR (synaptoporin)
- THRA (thyroid hormone receptor alpha)
- TMEM158 (transmembrane protein 158)
- WNT1 (Wnt family member 1)
- WNT10B (Wnt family member 10B)

Gene set: Brain - Nucleus Accumbens (Basal Ganglia) Male 60-69
